Organism: Homo sapiens
Source: Alliance of Genome Resources disease annotations
Evidence codes: IEA electronic annotation

Associated genes (3):
- SLX1A (structure-specific endonuclease subunit SLX1A): implicated via orthology, IEA based on Slx1b (Mmu)
- SLX4 (SLX4 structure-specific endonuclease subunit): implicated via orthology, IEA based on Slx4 (Mmu)
- SLX1B (structure-specific endonuclease subunit SLX1B): implicated via orthology, IEA based on Slx1b (Mmu)

Disease: Fanconi-like syndrome
A syndrome characterized by pancytopenia, immune deficiency and cutaneous malignancies.
Identifier: DOID:0090066
Parent terms: is a pancytopenia; is a primary immunodeficiency disease; is a Delayed Hypersensitivity; is a Skin Neoplasms
